T
Homo sapiens, miEAA, TransmiR Transcription factors precursor

microRNAs (20):
hsa-mir-10396a, hsa-mir-130a, hsa-mir-190a, hsa-mir-193a, hsa-mir-3119-2, hsa-mir-3160-1, hsa-mir-3529, hsa-mir-3648-2, hsa-mir-3674, hsa-mir-3680-2, hsa-mir-4435-1, hsa-mir-4435-2, hsa-mir-4485, hsa-mir-4519, hsa-mir-4745, hsa-mir-4750, hsa-mir-5584, hsa-mir-6775, hsa-mir-6863, hsa-mir-7843
